Organism: Arabidopsis thaliana
Source: miEAA, miRBase Seed family mature

microRNAs (1):
ath-miR5648-5p

microRNA set: UUGGAAA
